Organism: Homo sapiens
Source: Harmonizome dataset COSMIC Cell Line Gene CNV Profiles
Set type: cell line
Association: gene-cell line associations by copy number variation of gene across cell lines
Measurement: copy number variation by microarray

Low copy number (21):
- DERL3 (derlin 3)
- GSTT2 (glutathione S-transferase theta 2 (gene/pseudogene))
- SLC2A11 (solute carrier family 2 member 11)
- SUSD2 (sushi domain containing 2)
- DDT (D-dopachrome tautomerase)
- GGT5 (gamma-glutamyltransferase 5)
- MIF (macrophage migration inhibitory factor)
- DDTL (D-dopachrome tautomerase like)
- CABIN1 (calcineurin binding protein 1)
- RGL4 (ral guanine nucleotide dissociation stimulator like 4)
- ZNF70 (zinc finger protein 70)
- CHCHD10 (coiled-coil-helix-coiled-coil-helix domain containing 10)
- VPREB3 (V-set pre-B cell surrogate light chain 3)
- MMP11 (matrix metallopeptidase 11)
- C22orf15 (chromosome 22 open reading frame 15)
- GUSBP11 (GUSB pseudogene 11)
- SMARCB1 (SWI/SNF related BAF chromatin remodeling complex subunit B1)
- GSTT4 (glutathione S-transferase theta 4)
- LOC391322 (D-dopachrome tautomerase-like)
- GSTTP2 (glutathione S-transferase theta pseudogene 2)
- GSTT1 (glutathione S-transferase theta 1)

Gene list: G-401
A human cell line derived from a pediatric patient initially classified as Wilm's tumor, reclassified as deriving from a rhabdoid tumor of the kidney (Experimental Factor Ontology, EFO_0002179)
